Organism: Homo sapiens
Source: Enrichr library Rummagene kinases
Set type: gene sets mined from supplementary tables of open-access papers
Resource: https://rummagene.com/

Genes (17):
AHNAK, BOD1L1, CDK11A, CDK11B, CTNNB1, FLT4, FOXO3, G6PD, KDR, KMT2A, LRRK2, MET, MTCL1, MYBL2, PRKCI, RELA, TP53

Set: PMC3564258-msb201268.pdf-42-ABL1 ABL1
Study: PMC3564258
